RNA localization to chromatin
Rattus norvegicus, Gene Ontology annotations

A process in which RNA is transported to and maintained in a part of a chromosome that is organized into chromatin.

Identifier: GO:1990280
Synonyms: RNA localisation to chromatin
Parent terms: is a RNA localization
Aspect: biological process
Evidence codes: ISO sequence orthology

Genes annotated directly (1):
- Hnrnpu (heterogeneous nuclear ribonucleoprotein U): involved in, ISO
